Set: GOBP_COLLAGEN_BIOSYNTHETIC_PROCESS
Species: Homo sapiens
Database: MSigDB 2026.2.Hs, GO biological process
Description: collagen biosynthetic process
Exact source: GO:0032964

Members (57):
INHBA, CYGB, BMP4, PLOD2, LARP6, TGFB1, PLOD1, IL6, TRAPPC8, TGFB3, ITGA2, MIR149, MIR145, SERPINB7, MIR29B1, PCOLCE, RUNX1, PRDX5, CREB3L1, CYP7A1, IL10, EMILIN1, P3H3, F2R, IL6R,
MIR218-1, NPPC, CIITA, CBX8, NOTCH1, ADAMTS3, UCN, MYB, SCX, RCN3, PLOD3, RGCC, P3H4, MIR29A, TMEM131, COL1A1, ERRFI1, WNT4, F2, AMELX, SUCO, GOT1, VIM, IL10RA, MIR92A1,
KLF15, PPARD, DDR2, SERPINF2, RAP1A, COL5A1, TRAM2
